GO term: catalytic activity, acting on DNA
Species: Homo sapiens
Database: Gene Ontology annotations
Description: Catalytic activity that acts to modify DNA.
Identifier: GO:0140097
Parent terms: is a catalytic activity, acting on a nucleic acid
Child terms with annotated genes: DNA strand exchange activity (2); DNA ligase activity (3); DNA topoisomerase activity (7); DNA nuclease activity (82); transposase activity (2); ATP-dependent activity, acting on DNA (130); DNA-methyltransferase activity (6); DNA N-glycosylase activity (13); DNA polymerase activity (43); DNA demethylase activity (5); 5'-deoxyribose-5-phosphate lyase activity (8); cohesin loader activity (2); tyrosyl-DNA phosphodiesterase activity (2); DNA 5-methylcytosine dioxygenase activity (3); phosphodiesterase activity, acting on 3'-phosphoglycolate-terminated DNA strands (1); cohesin unloader activity (2); DNA/DNA annealing activity (8)
Aspect: molecular function
Evidence codes: IEA electronic annotation

Genes annotated directly (2):
- POLB (DNA polymerase beta): enables, IEA
- POLM (DNA polymerase mu): enables, IEA

Further genes annotated to more specific terms (269):
NME1, RUVBL2, TATDN3, ERVK-18, MSH6, HERVK_113, RFC1, POLD1, RAD51B, MCM2, FBH1, RAD51D, CECR2, DHX30, MSH5, TOP1, EME1, DNASE1L1, NME8, ZRANB3, PDS5B, POLD3, EXD2, DKC1, POLA1,
PMS1, SMARCD3, XRCC2, ALKBH2, NEIL2, POLE4, MLH3, NME7, ERCC4, DNASE1L3, MCM6, MCM9, PMS2P3, POLQ, RAD54L2, ATRX, DHX36, INO80, ERCC5, HELLS, TET2, FEN1, DCLRE1B, POLE2, SMARCA5,
TERF1, EXO1, CHD6, DNASE1, PLD3, REXO2, ERVK-25, UPF1, SMARCAD1, FANCM, TET1, PMS2P2, RECQL, CHD2, LIG1, ALKBH3, ERVK-10, DNMT3B, POLI, XRCC3, XRCC6, ALKBH4, MCM7, THAP9, LIG3,
ZGRF1, TERF2, WAPL, TREX1, ERCC1, ERVK-9, PTGES3, ENDOG, ATAD5, DFFB, MSH4, SMARCD2, BLM, A0AAQ5BHU3, DICER1, CHD4, NTHL1, POLK, RSF1, TOP2B, BIVM, DSCC1, TDP2, DDX11L8, PCNA,
MUS81, MYO18A, RECQL5, MGMT, HELQ, PMS2P5, MEIOB, DDX3X, ENDOV, SMARCC1, SLX1A, MBD4, HLTF, GEN1, RFC4, POLE3, RAD17, MCM8, TET3, OGG1, ASTE1, CHD3, RAD50, DNTT, POLH,
SMUG1, METTL4, CHRAC1, SMARCC2, TOP3A, MPG, ERCC2, Homo sapiens (human) Vertebrate telomerase RNA (ENSG00000277925.1), RFC2, DNMT1, RAD51C, MUTYH, ERVK-19, DNMT3A, CHTF18, RBBP8, ISG20, RECQL4, RTEL1, SETMAR, TWNK, MCM4, EXOG, NEIL1, SMARCB1,
REV3L, TDG, POLD4, LIG4, CDK7, TOP2A, APEX1, RFC3, DCLRE1C, DHX9, DNASE2B, ERCC3, CHD8, MSH2, SETX, RAD51, RUVBL1, ALKBH1, RAD9A, TDP1, PMS2, CHD1, G3BP1, PIF1, SUPV3L1,
MRE11, NYNRIN, RPS3, TREX2, APLF, AEN, MCM3, TEP1, HMGA1, ARID1A, NIPBL, DDX12P, FAN1, CHD5, ANKLE1, MAU2, CHD7, RAD54B, UNG, PDS5A, DNA2, XRCC1, BRIP1, DMC1, ERCC6L,
XRCC5, NME5, NEIL3, SMARCE1, ERVK-8, SMARCA4, CHD1L, POLG, SMARCD1, HELB, RAD54L, ASCC3, POLN, POLE, DNASE2, WRN, SND1, ERVK-7, SRCAP, TOP1MT, TTF2, TATDN1, APEX2, REV1, POLG2,
HMGA2, SMARCA2, TERT, PMS2P1, ERVK-6, DDX1, WRNIP1, DAXX, PRIMPOL, BTAF1, MCM5, MSH3, HEMK2, RFC5, HFM1, EME2, O00370, MLH1, POLL, ERVK-11, MGME1, RAG1, N4BP2, RBBP4, SMARCAL1,
SPO11, SMARCA1, CHTF8, DDX11, PGBD5, EXO5, NAV2, IGHMBP2, ERCC6, DNASE1L2, DCLRE1A, FTO, PLD4, ARID2, MORC2, BPTF, MYD88, TOP3B, TP53
